Gene set: MP_ABNORMAL_OOCYTE_NUMBER
Species: Mus musculus
Database: MSigDB 2026.2.Mm, Mammalian Phenotype Ontology
Description: anomaly in the number of germ cells in the female compared to the control
Exact source: MP:0020152

Members (95):
1700028K03Rik, 4930447C04Rik, Adrm1, Ankrd31, Atm, Atr, Bcl2, Bmi1, Bmp15, Ccnb1ip1, Cdk2, Cdk5rap2, Cep250, Cep63, Dmc1, Dnd1, Elavl2, Exo1, Exosc10, Fancc, Fancl, Figla, Foxc1, Fshr, Hmmr,
Hsf2, Immp2l, Irs2, Kif18a, Kit, Kitl, Lepr, Lhb, Lhx8, Lin28a, Mad2l2, Majin, Mcm8, Mcm9, Mcmdc2, Meiob, Meioc, Morc2b, Msh5, mt-Tk, Nbn, Nobox, Pabpc1l, Peg3, Pepd,
Prdm1, Prdm9, Prr19, Rad21l, Ranbp9, Rbm46, Rec8, Rnf111, Rnf114, Rspo1, Slx4, Smarcad1, Sohlh1, Sohlh2, Spata22, Spdya, Spidr, Spo11, Stag3, Stra8, Sun1, Syce1, Sycp2l, Taf4b, Terb1,
Tet1, Tex12, Tgfbr3l, Thumpd1, Trim37, Trip13, Trp73, Ubb, Ube3a, Uchl1, Usp1, Wdr48, Wdr62, Wnt4, Ybx2, Ythdc2, Zc3hc1, Zcwpw1, Zfp296, Zfx
